Organism: Homo sapiens
Source: DisGeNET, all sources
Class: Neoplastic Process

Score 0.3 or more (2):
SF3B1, TET2

Score 0.1 to 0.3 (2):
ERBB3 HSPA9

Score below 0.1, mostly text-mined (32):
- JAK2 (Janus kinase 2)
- RARS1 (arginyl-tRNA synthetase 1)
- ABCB7 (ATP binding cassette subfamily B member 7)
- ALAS2 (5'-aminolevulinate synthase 2)
- CD34 (CD34 molecule)
- FANCB (FA complementation group B)
- MPL (MPL proto-oncogene, thrombopoietin receptor)
- PAFAH1B1 (platelet activating factor acetylhydrolase 1b regulatory subunit 1)
- YWHAE (tyrosine 3-monooxygenase/tryptophan 5-monooxygenase activation protein epsilon)
- FTMT (ferritin mitochondrial)
- ASXL1 (ASXL transcriptional regulator 1)
- ALAD (aminolevulinate dehydratase)
- AR (androgen receptor)
- BCR (BCR activator of RhoGEF and GTPase)
- CSF3 (colony stimulating factor 3)
- DNMT3A (DNA methyltransferase 3 alpha)
- EPOR (erythropoietin receptor)
- HLA-DRB1 (major histocompatibility complex, class II, DR beta 1)
- NRAS (NRAS proto-oncogene, GTPase)
- POU2AF1 (POU class 2 homeobox associating factor 1)
- RAP1GAP (RAP1 GTPase activating protein)
- TP53 (tumor protein p53)
- TWIST1 (twist family bHLH transcription factor 1)
- VEGFA (vascular endothelial growth factor A)
- CXCR4 (C-X-C motif chemokine receptor 4)
- CDK13 (cyclin dependent kinase 13)
- GDF15 (growth differentiation factor 15)
- SLU7 (spliceosome associated SLU7)
- IGHV1-12 (immunoglobulin heavy variable 1-12 (pseudogene))
- FOXP3 (forkhead box P3)
- SLC25A37 (solute carrier family 25 member 37)
- SLC25A38 (solute carrier family 25 member 38)

Disease: Refractory anemia with ringed sideroblasts
UMLS: C1264195
